north
Homo sapiens, Harmonizome dataset GeneRIF Biological Term Annotations

Set type: biological term
Association: gene-biological term associations from literature-supported statements describing functions of genes
Measurement: association by literature curation

Genes (239):
TLR2, FECH, DNMT3B, ADRB2, CYP1A1, PACRG, ERBB2, HLA-A, MMP12, IL10, TMC1, RNLS, GOSR2, REL, TGFBR1, CD209, HLA-B, SOD1, CYP2D6, IL18, HLA-DPB1, APP, PNPLA3, HFE, IL17A,
CYP1B1, TGFB1, KIR3DL1, AURKC, DRD4, EPHX1, AQP2, BIRC5, UGT1A1, IL4, TGFBR2, APEX1, BRCA1, MYH8, NOD1, CCND1, SLCO1B1, IL1A, NHS, FCER2, TNFRSF1B, ALPL, CR1, CTLA4, SEPTIN9,
IDH1, SLC6A19, TLR4, CCR2, ERCC2, IL4R, LCT, ADA, MTHFR, PAX6, UCHL1, RP2, CXCL12, TIMP1, DMD, CD33, EGFR, SREBF2, UTP4, LEPR, FAM161A, NOS3, VDR, GSTP1, SCN1A,
GOLM1, SLC25A20, MMP3, MICA, APOBEC3G, ENPP1, GBA1, SPARC, IL1B, NOL11, ACE, CCL18, MAPT, F5, CCHCR1, HPSE, GSTM3, MC3R, DRD1, TNFRSF10A, NEUROG3, PON1, CCR5, PRKCZ, PTGDR,
RFXANK, CXCL8, EGF, APOE, ERG, ALOX5AP, GSTT1, TP53, PTPN22, GBA2, F7, AGTR1, ANKH, IL2RA, GGCX, CYP2E1, HLA-DRB3, IL1RN, NAT2, IL17F, CYP3A4, HBA2, MSTN, GABRR2, NOS1,
NQO2, VEGFA, CHRNE, ARL15, CETP, TNFRSF13B, P2RX7, APAF1, FSHR, SGCG, TRPV2, FAS, CYP2C19, LINGO1, TNF, CLN6, AZGP1, IL12B, CYP19A1, GSTM1, XRCC1, LDLR, TLR3, MSH2, PPARG,
MMP2, GABRA6, HNF4A, CYP17A1, CAP1, ZEB2, KITLG, XPC, PTGS2, DPYSL2, PRKN, HRAS, GAA, ORMDL3, TGFBI, MTR, GJB2, TBX22, AMPD1, RAF1, STX11, TIMP2, ABCB1, ESR2, MT-TS1,
TMPRSS2, MC4R, CX3CR1, CASP3, MBL2, FTO, DRD2, CHEK2, CCL5, RPGR, ALAS2, C5, BRCA2, OGG1, CD14, ESR1, MMP13, CFTR, DAPK1, NPPA, PADI4, AR, MUTYH, CYP1A2, CRP,
MMP9, SPINK7, XPA, HLA-DRB1, TMPRSS11A, LHX6, SIRT1, IL6, NOD2, CASP5, UNC13D, CXCR2, CYP4F2, DOK5, NQO1, FTL, MECP2, GABRB2, TLR5, LRAT, TRAF1, GJB6, CASQ1, FGFR2, TAP2,
LMNA, FGF2, HBB, LRRK2, LRP5, GIGYF2, NRG1, TLR9, TCF7L2, LTA, LIG1, HLA-DQB1, RNASEL, PGR
